Gene list: positive regulation of neurological system process (GO:0031646)
Species: Caenorhabditis elegans
Database: WormEnrichr library Coexpression Predicted GO Biological Process 2018
Set type: genes predicted for the term from their co-expression with genes already linked to it

Genes (200):
daf-37, dhhc-11, cpna-5, tbc-18, amt-3, unc-80, mec-17, irk-1, unc-36, mec-4, unc-17, egl-23, snt-4, jnk-1, lgc-41, acr-9, F26E4.3, lgc-57, lgc-38, osm-1, nlp-14, rga-6, daf-38, unc-103, nca-2,
sbt-1, unc-77, cal-4, bug-1, kvs-1, kin-29, rab-37, ckr-2, glc-3, egl-2, acy-1, dat-1, cpna-4, unc-41, mec-3, des-2, ins-6, gnrr-4, ift-139, madd-4, bbs-8, gsa-1, slo-2, egl-47, unc-58,
lgc-12, tyra-2, syd-1, lgc-46, cup-4, lite-1, ncx-5, lron-14, mcp-1, npr-3, mec-2, abts-3, Y57G11C.22, unc-79, npr-26, cle-1, ins-3, cdkl-1, F43C9.2, acr-23, flp-12, aex-3, unc-4, dop-2, egl-21,
srh-268, twk-43, glr-1, snt-1, aex-2, trk-1, gar-1, cho-1, lgc-58, sng-1, mod-1, plc-1, capa-1, tbc-16, ZK470.1, marc-5, egl-36, unc-86, ptl-1, acy-2, npr-28, unc-30, lgc-24, nmr-1, sad-1,
npr-16, ubc-17, cdka-1, mec-18, ser-2, unc-9, klu-1, trp-1, glr-5, gcy-8, sra-12, gcy-32, unc-25, snt-7, cat-1, mgl-3, mps-1, unc-43, sem-4, ida-1, unc-47, lgc-56, tag-180, unc-104, dop-1,
gcy-18, twk-48, deg-3, unc-13, srh-130, kin-1, qui-1, acr-12, ser-7, pde-4, npr-27, unc-122, pdfr-1, rimb-1, flp-1, odr-2, lim-4, acr-2, lgc-39, cka-2, snn-1, daf-7, dop-5, npr-18, snet-1,
gar-2, clip-1, rgs-3, cab-1, ckk-1, scd-2, F10E7.9, unc-10, ccb-1, flp-8, acr-14, exp-1, mec-12, che-11, tyra-3, sol-1, srd-28, lgc-4, che-12, tig-2, pde-1, inpp-1, dop-3, F09G8.5, mec-7,
gly-12, cha-1, lgc-36, unc-2, rab-3, lgc-26, srbc-66, mec-10, F21D12.3, avr-14, nlp-1, unc-18, rbf-1, twk-17, osm-5, mec-9, mec-1, cmk-1, tmc-1, unc-14, gbb-2, flp-9, unc-8, tbc-8, ncx-4
